Pseudomonas sp. 'mevalonii': curated Gene Ontology annotations
Source: UniProt-GOA
Evidence codes: ISS sequence or structural similarity

hydroxymethylglutaryl-CoA lyase activity (molecular function, GO:0004419)
- mvaB (Hydroxymethylglutaryl-CoA lyase): enables, ISS

metal ion binding (molecular function, GO:0046872)
- mvaB: enables, ISS
